MP:0000534 abnormal ureter morphology
Mus musculus, Enrichr library MGI Mammalian Phenotype 2017

Set type: genes associated with a phenotype

Genes (21):
- Gfra1 (glial cell line derived neurotrophic factor family receptor alpha 1)
- Lamc1 (laminin, gamma 1)
- Foxd1 (forkhead box D1)
- Gata2 (GATA binding protein 2)
- Scarb2 (scavenger receptor class B, member 2)
- Dlg1 (discs large MAGUK scaffold protein 1)
- Itga8 (integrin alpha 8)
- Pdgfra (platelet derived growth factor receptor, alpha polypeptide)
- Robo2 (roundabout guidance receptor 2)
- Fstl1 (follistatin-like 1)
- Agtr2 (angiotensin II receptor, type 2)
- Adamts1 (ADAM metallopeptidase with thrombospondin type 1 motif 1)
- Slit2 (slit guidance ligand 2)
- Pax2 (paired box 2)
- Spry1 (sprouty RTK signaling antagonist 1)
- Dact1 (dishevelled-binding antagonist of beta-catenin 1)
- Tshz3 (teashirt zinc finger family member 3)
- Lzts2 (leucine zipper, putative tumor suppressor 2)
- Bmp4 (bone morphogenetic protein 4)
- Tbx18 (T-box18)
- Tfcp2l1 (transcription factor CP2-like 1)
